# abolished protein localization to shmoo tip

Organism: Schizosaccharomyces pombe
Source: PomBase single-locus phenotype annotations

A cell phenotype in which the localization of a protein to the tip of a shmoo, or mating projection, does not occur.

Genes whose perturbation gives this phenotype (4):
- mam2 (pheromone p-factor receptor Mam2): mam2- (unknown, Not assayed or wild type, microscopy) PMID:9606213
- rgs1 (G-protein-signaling regulator Rgs1): rgs1delta (deletion, microscopy) PMID:29453312
- fus1 (formin Fus1): fus1-N(191-792) (partial_amino_acid_deletion, Overexpression, microscopy) PMID:36202103; fus1deltaFH3 (partial_amino_acid_deletion, Not assayed or wild type, Other) PMID:9606213; fus1-B20 (unknown, Not assayed or wild type, microscopy) PMID:9606213; 1 more
- map3 (pheromone M-factor receptor Map3): map3-dn9 (partial_amino_acid_deletion, Not assayed or wild type, microscopy) PMID:29453312

Further genes annotated to more specific terms (2):
dni1, dni2

Identifier: FYPO:0006505
Synonyms: abolished protein localisation to shmoo tip; abolished protein localization to mating projection tip; protein localization to shmoo tip abolished
Parent terms: is a abnormal protein localization to shmoo tip
Child terms with annotated genes: abolished protein localization to shmoo tip membrane, with protein mislocalized to endoplasmic reticulum (2)
